# polyphosphate catabolic process

Organism: Pseudomonas aeruginosa PAO1
Source: Gene Ontology annotations
Aspect: biological process
Evidence codes: IBA biological aspect of ancestor; IMP mutant phenotype

The chemical reactions and pathways resulting in the breakdown of a polyphosphate, the anion or salt of polyphosphoric acid.

Genes annotated directly (2):
- PA5422 (hypothetical protein): involved in, IMP PMID:9734809
- ppx (exopolyphosphatase): involved in, IBA

Identifier: GO:0006798
Synonyms: polyphosphate breakdown; polyphosphate catabolism; polyphosphate degradation
Parent terms: is a polyphosphate metabolic process; is a catabolic process
